Organism: Xenopus tropicalis
Source: Alliance of Genome Resources disease annotations
Evidence codes: IEA electronic annotation

Associated genes (2):
- prlr (prolactin receptor): implicated via orthology, IEA based on PRLR (Hsa)
- wnt7b (Wnt family member 7B): marker via orthology, IEA based on WNT7B (Hsa)

Disease: breast fibroadenoma
A breast benign neoplasm comprised of fibrous and glandoular tissues located in breast.
Identifier: DOID:1618
Synonyms: cellular fibroadenoma; complex fibroadenoma of breast; fibroadenoma of breast; juvenile fibroadenoma; juvenile fibroadenoma of breast
Parent terms: is a breast benign neoplasm; is a Fibroadenoma
